Dd1 neuroblast
Drosophila melanogaster, FlyBase phenotype annotations (phenotypic class, or the anatomical structure affected)

Neuroblast 1 of the dorsal deutocerebrum. It displays serial homology to NB5-3 (Urbach et al., 2016). It delaminates in early embryonic stage 9 (Urbach et al., 2016).

Identifier: FBbt:00005947
Parent terms: is a dorsal deutocerebral neuroblast

Genes whose perturbation gives this phenotype (1):
- vnd (ventral nervous system defective): vnd<6> (embryonic stage 9) PMID:17038517; vnd<6> (embryonic stage 11) PMID:17038517
